# 2-alkenal reductase (NADPH) activity

Organism: Canis lupus familiaris
Source: Gene Ontology annotations
Aspect: molecular function
Evidence codes: IBA biological aspect of ancestor; IEA electronic annotation

Catalysis of the reaction: n-alkanal + NADP+ = alk-2-enal + NADPH + H+.

Genes annotated directly (1):
- PTGR1 (prostaglandin reductase 1): enables, IBA; IEA

Identifier: GO:0035798
Synonyms: NADPH:2-alkenal alpha,beta-hydrogenase activity
Parent terms: is a 2-alkenal reductase [NAD(P)H] activity
